Organism: Mus musculus
Source: Alliance of Genome Resources curated wild-type expression
Aspect: anatomical structure

Genes expressed here (1):
- Cdh2 (cadherin 2): (TS23, RNA in situ) PMID:21267068

Structure: T11 annulus fibrosus
Identifier: EMAPA:19522
Parent terms: is a annulus fibrosus; part of T11 intervertebral disc
